# Ras protein signal transduction (GO:0007265)

Organism: Caenorhabditis elegans
Source: WormEnrichr library GO Biological Process 2018
Set type: genes annotated to a Gene Ontology biological process

Genes (59):
aex-6, bar-1, C52B11.5, C56E6.2, cav-1, cdc-42, ced-10, chw-1, crp-1, eor-1, eor-2, eps-8, glo-1, gpa-12, ksr-1, ksr-2, let-502, lin-45, max-2, mek-2, mig-2, miro-1, mpk-1, pac-1, pak-1,
pak-2, rab-1, rab-10, rab-11.1, rab-11.2, rab-14, rab-18, rab-19, rab-21, rab-28, rab-3, rab-30, rab-33, rab-35, rab-37, rab-39, rab-5, rab-6.1, rab-6.2, rab-7, rab-8, rabr-1, rabr-2, rabr-3, rabr-4,
rac-2, rhgf-2, rhi-1, rho-1, rsef-1, unc-108, unc-73, Y71F9AR.2, Y71H2AM.12
